Organism: Homo sapiens
Source: Harmonizome dataset Pathway Commons Protein-Protein Interactions
Set type: interacting protein
Association: protein-protein associations from low-throughput or high-throughput protein-protein interaction data
Measurement: association by data aggregation

Genes (195):
ABLIM1, ADCY8, AGAP3, AMPD2, APOA2, ARAF, ARHGEF2, ATM, ATP2A2, BAD, BAIAP2, BLM, BLTP3B, BRAF, CAMKK1, CANX, CAPNS1, CBL, CCDC6, CDC25C, CDC42EP1, CDH1, CDK16, CDK17, CDK18,
CEP170, CEP170B, CFTR, CLASP1, CLASP2, CLCA1, CLINT1, CLTCL1, CRTC2, CRTC3, CYFIP2, CYLD, DDX6, DENND1A, DENND4A, DENND4C, DMTN, DOCK11, E2F1, EDC3, EIF4E2, ELOB, EPB41L3, FOXO3, GAPVD1,
GARRE1, GIGYF1, GIGYF2, GNA11, GRIP1, GRN, H2AX, HAX1, HCLS1, HDAC4, HDAC5, HDAC7, HGS, HNF4A, HSPA1B, HSPA7, HSPA9, HSPB1, IRS2, IRS4, KIAA0930, KIAA1671, KIF1B, KIF1C, KLC2,
KLC4, KPNA4, KPNB1, KSR1, LARP1, LIMA1, LIN7C, LMO7, LUZP1, MAP2K1, MAP2K2, MAP3K2, MARK1, MARK2, MARK3, MAST2, MAX, MLH1, MSH2, MSH3, MTMR12, MTREX, MYC, NADK, NAV1,
NCKAP1, NCKIPSD, NELFA, NELFB, NF1, PAK4, PARP8, PCMT1, PCNA, PFKFB2, PHLDB2, PI4KB, PIK3C2A, PKP2, PLEKHA5, PLEKHA7, PMS1, PMS2, PPFIA1, PPFIBP1, PPM1H, PPP2R5D, PRKDC, PSAP, PTPN13,
PTPN14, PUM1, R3HDM1, R3HDM2, RAB11FIP1, RAB11FIP2, RAF1, RALGPS2, RAPGEF6, RASAL2, RBBP8, REEP4, RICTOR, RPA2, RTKN, RYK, SACK1B, SAMD4A, SAMD4B, SEC61A1, SFN, SH3PXD2A, SH3RF1, SH3RF3, SHKBP1,
SHROOM3, SIPA1L3, SNHG32, SORBS1, SORBS2, SQOR, SRGAP2, STAM, STK3, SUMO2, TAF1, TANC2, TBC1D1, TBC1D22A, TBC1D22B, TBC1D4, TBC1D5, TIAM1, TJP1, TJP3, TMOD3, TP53BP2, TPD52L1, TPM3, TRIM32,
TSC2, TTC28, UBC, USP54, USP8, VIPAS39, VPS33B, WFS1, WNK1, WSB1, XPNPEP3, XPO1, YWHAB, YWHAE, YWHAG, YWHAH, YWHAQ, YWHAZ, ZCCHC8, ZFP36L2

Gene list: EXO1
exonuclease 1. This gene encodes a protein with 5' to 3' exonuclease activity as well as an RNase H activity. It is similar to the Saccharomyces cerevisiae protein Exo1 which interacts with Msh2 and which is involved in mismatch repair and recombination. Alternative splicing of this gene results in three transcript variants encoding two different isoforms. [provided by RefSeq, Jul 2008] (NCBI Entrez Gene Database, 9156)
Link: http://www.ncbi.nlm.nih.gov/gene/9156
